GO term: G-protein gamma-subunit binding
Species: Macaca mulatta
Database: Gene Ontology annotations
Description: Binding to a G-protein gamma subunit.
Identifier: GO:0031682
Synonyms: G-gamma protein subunit binding
Parent terms: is a protein binding
Aspect: molecular function
Evidence codes: IEA electronic annotation

Genes annotated directly (2):
- GNB5 (G protein subunit beta 5): enables, IEA
- PLCB3 (phospholipase C beta 3): enables, IEA
